# 2-hydroxyglutaric aciduria

Organism: Danio rerio
Source: Alliance of Genome Resources disease annotations
Evidence codes: IEA electronic annotation

An amino acid metabolic disorder that is an autosomal recessive neurometabolic disorder characterized by the significant elevation of urinary levels of hydroxyglutaric acid causing progressive brain damage.

Associated genes (3):
- slc25a1a (solute carrier family 25 member 1a): implicated via orthology, IEA based on SLC25A1 (Hsa)
- l2hgdh (L-2-hydroxyglutarate dehydrogenase): implicated via orthology, IEA based on L2HGDH (Hsa)
- slc25a1b (slc25a1 solute carrier family 25 member 1b): implicated via orthology, IEA based on SLC25A1 (Hsa)

Further genes annotated to more specific terms (3):
- d2hgdh (D-2-hydroxyglutarate dehydrogenase)
- idh1 (isocitrate dehydrogenase (NADP(+)) 1)
- idh2 (isocitrate dehydrogenase (NADP(+)) 2)

Identifier: DOID:0050573
Synonyms: 2-Hga; 2-hydroxyglutaricaciduria
Parent terms: is a Metabolic Brain Diseases, Inborn; is a amino acid metabolic disorder
Child terms with annotated genes: L-2-hydroxyglutaric aciduria (1); D-2-hydroxyglutaric aciduria (3); combined D-2- and L-2-hydroxyglutaric aciduria (2)
